Set: Thymic epithelial tumor
Species: Homo sapiens
Database: Enrichr library Rare Diseases GeneRIF ARCHS4 Predictions
Set type: genes associated with a disease
Resource: https://www.ncbi.nlm.nih.gov/gene/about-generif

Genes (200):
ZNF777 SFTPA2 RNF40 PIM3 TAP1 CREG1 MYO1G NFKB1 EMILIN2 TMEM259 OGFR ATXN2L HNRNPL ZC3H12A RELB TLE3 MCL1 ACIN1 EML3 CTSB ZNF703 CHMP4B SRRM2 SIGLEC1 MMP19
LILRB4 SBNO2 PHRF1 UPF1 U2AF2 GNB2 POLR2A HCFC1 ELF4 PKD1P1 LAMP1 ANAPC2 SQOR ADAR ARHGEF2 EHD1 HUWE1 INCENP PRPF8 PFKFB3 CSK SRC TNFRSF1B SF3A2 XAB2
UNC93B1 UBALD2 PSAP GRAMD1A GAK DCAF15 HNRNPK CD40 ELL MAN2B1 RNF19B SCPEP1 B4GALT5 OSCAR PTBP1 GNAI2 ARAP1 ZNF710 KDM2A MED25 SF1 DHX58 LGALS9 SLC15A3 GAA
NFKBIE C1QC CPSF7 RAB35 HNRNPUL1 SP1 TNFAIP2 HNRNPU RAPGEF1 ICAM1 LAMP3 AMPD3 CMTR1 BCL3 CHST11 FUS CYTH1 FOSL2 DHX38 PLEKHO2 CRTC2 ARHGEF11 ABCC1 EIF4G1 ATF3
SOCS3 CD68 CIC CSRNP1 AP5B1 H1-10 POM121 ZNRF2 SFTPA1 KDM5C STRN4 PIK3AP1 TAOK2 TRRAP NCKAP1L GATAD2A CTSH TNIP1 SAFB HELZ2 C3AR1 CEBPB PRRC2A LMNB1 RAVER1
ADORA2A CLCN7 INPPL1 DNM2 SUPT6H DOT1L SLAMF7 TRIM25 NUP153 CCR5 TRAPPC10 AKT1 FBRS IL10RA NPL ARID5A VSIG4 MAPKAPK2 CD4 MACROH2A1 NFKB2 MGAT1 BRD2 SLFN11 SETD1A
SART1 FLII UBTF STAT5A NINJ1 KMT2B TYMP STX11 STAB1 LAPTM5 KHSRP PIK3R5 GNA15 MEPCE GRN SFPQ CLASRP TYK2 SRRT CNOT3 PTPN1 IRF5 SLC34A2 SZRD1 IFI30
SOCS1 SEPTIN9 PPP6R1 ILF3 TRAF1 LILRB2 NRROS NDOR1 APH1A CHERP REXO1 ZDHHC5 SRCAP MYO9B RAB5C SF3A1 CHD3 CTSZ TICAM1 RNF145 CCAR2 PRKCD SEC16A MAZ SFTPB
